Organism: Homo sapiens
Source: Orphanet rare diseases and associated genes

Associated genes (1):
- SH2B1 (SH2B adaptor protein 1): disease-causing germline mutation(s) (loss of function), PMID:23160192

Disease: Severe early-onset obesity-insulin resistance syndrome due to SH2B1 deficiency
A rare, genetic form of obesity characterized by severe early-onset obesity, hyperphagia, insulin resistance with hyperinsulinemia, reduced adult final height, delayed speech and language development and a tendency for social isolation and aggressive behavior.
Identifier: ORPHA:329249
Parent terms: is a Genetic non-syndromic obesity
